Organism: Homo sapiens
Source: DGIdb

Targets (15):
- VDR (vitamin D receptor): DTC
- TNF (tumor necrosis factor): NCI
- APEX1 (apurinic/apyrimidinic endodeoxyribonuclease 1): DTC
- GSR (glutathione-disulfide reductase): NCI
- EHMT2 (euchromatic histone lysine methyltransferase 2): DTC
- POLH (DNA polymerase eta): DTC
- POLB (DNA polymerase beta): DTC
- KDM4A (lysine demethylase 4A): DTC
- RECQL (RecQ like helicase): DTC
- POLI (DNA polymerase iota): DTC
- MPHOSPH8 (M-phase phosphoprotein 8): DTC
- SLC22A8 (solute carrier family 22 member 8): PharmGKB
- TDP1 (tyrosyl-DNA phosphodiesterase 1): DTC
- POLK (DNA polymerase kappa): DTC
- CBX1 (chromobox 1): DTC

Compound: CEFOTAXIME SODIUM
